TRIP11-related skeletal dysplasia
Homo sapiens, GenCC gene-disease validity submissions

Identifier: MONDO:1040009

Genes (1):
- TRIP11 (thyroid hormone receptor interactor 11): definitive (autosomal recessive, Ambry Genetics); definitive (autosomal recessive, ClinGen) PMID:20089971 PMID:23956106; strong (autosomal recessive, PanelApp Australia) PMID:30728324 PMID:31903676
